# wasting

Organism: Homo sapiens
Source: Harmonizome dataset GeneRIF Biological Term Annotations
Set type: biological term
Association: gene-biological term associations from literature-supported statements describing functions of genes
Measurement: association by literature curation

Genes (43):
ADIPOQ, BCLAF1, CD14, CR2, CRP, CYP21A2, DMD, DMPK, EIF2AK2, EMD, ESR1, FGF2, FGF23, FST, GAA, GDF15, GHRL, GNA12, GSN, IGF1, IL10, IL15, IL1B, IL6, INPPL1,
IYD, JUND, KCNJ1, KCNJ10, LEP, MYOG, NFKB1, NPPB, PAX7, PRNP, PTHLH, RAB7A, SOD1, TNF, TPM2, TRIM63, UCP3, UMOD
